# ZFP2 (ZFP2 zinc finger protein)

Organism: Homo sapiens
Source: ChEA3 tissue library, other lower GI
Content: genes co-expressed with the factor in samples of this tissue

Co-expressed genes (300):
TRIM60P18, RP11-724O16.1, CTD-2623N2.3, RP3-468K18.6, IFT80, RP11-611L7.2, FOXD4L5, FAM76B, RP11-562I5.1, RP11-517P14.7, RANP4, OSTCP1, VN1R83P, SFPQ, CATSPERE, RP11-258C19.4, BBS10, ZRANB2, RP11-397J20.1, RP13-210D15.8, TAS2R20, TTC14, AC008914.1, YAP1, RP11-562I5.2,
ZNF726, CTD-2561J22.2, SLC25A36, AC069282.6, RP11-255H23.5, RP11-110I1.5, NXT2, BNIP3P17, RP11-242D8.2, RP11-797H7.1, TLCD4-RWDD3, ZNF878, TIGD7, FGFR1OP2, PURB, NOXRED1, ZBTB6, GTF2H2C_2, CTD-2062F14.2, POLI, CGGBP1, RP11-382D8.3, DCAF17, RP4-800G7.3, B3GALNT1,
ZBTB26, SMIM17, ELOCP19, PCNP, RP11-478C6.6, TRAPPC6B, RP11-458F8.1, BMI1, AC008746.5, VPS26A, DENR, YWHAZP4, EFCAB7, RP11-488L18.4, GOLGA8J, GTF2A1, ZNF117, ZNF770, ZNF182, RAD23B, ARL13A, RP11-326C3.16, FAM199X, VN1R81P, MTX3,
DDX6, SEPTIN14, IPO7, TMEM123, ZNF816-ZNF321P, DSCC1, CBFB, TRMT13, ZNF572, CCNJ, RNF146, SET, ERVFRD-3, IGIP, RP3-382I10.7, LRRC39, SYNCRIP, ZFP69, ZDHHC17, ACTR2, CTC-493P15.2, OCLM, DCD, FMR1, CTD-2331H12.5,
SLC22A16, CALM2P2, TMEM263, RP1-7G5.5, C18orf54, AP1S2, CTAGE7P, MIS12, ZNF326, EIF3EP1, ZNF670, AACSP1, RP11-686D22.3, RP11-526D8.11, GNPDA2, SLC68A2P, SPCS3, BMS1P16, PAN3, ALG6, FBXO11, NFYB, BCLAF1, ZNF354C, SRSF10,
TRUB1, CYYR1, CCDC82, TRA2A, RP11-390G14.1, GOLT1B, SPATA2P1, AC007000.10, ZBTB33, ZNF781, DPY19L2P1, RP11-814E24.3, RP11-678L1.1, MICU2, PTGES3P2, MSTN, MTND6P21, GOLGA8CP, TSLIG3B, AC011290.5, NDFIP1, HNRNPA3, PCMTD2, JRKL, MYBL1,
ATG4C, FCF1P2, LRRC70, PPP1CB, TRAPPC13, PAIP1P1, MBLAC2, RP11-1365D11.1, RBM45, HNRNPH1, UFM1, TAF1A, CHIC1, NAPB, SPIN3, MYSM1, GXYLT1, MAGOH2P, SLC25A40, RFXAP, RANBP6, STAM2, EIF4EP1, UBE2Q2, TIA1,
MTND5P28, SCOC, CHORDC1, CNTNAP3P1, ZNF25, RP11-210N13.1, MTATP6P26, ZNF833P, GTF2IP9, RP11-30L15.4, TFAM, UBE2FP3, IMPG1, TMEM167A, MSANTD2, SYCP2, AC079753.4, RP11-521C10.1, PDE6C, ZNF732, NHS, AC087350.1, POLR2KP1, TMEM167B, NUDT21,
ZBED8, RNFT1, MSANTD3-TMEFF1, THOC1, SCML2P2, RP11-728K20.1, RP11-603J24.9, TMED10, ZNF107, PJVK, RP11-573M3.3, CTA-246H3.11, PHF6, EPM2AIP1, PARPBP, GLMN, ZNF204P, ENPP5, MANEA, CBR4, TAF5, AL109927.1, AC073415.2, RAB5A, NMD3P1,
UBE2E1, SGPP1, PRPS1P2, RBBP4, RBAK, QKI, ERI1, ZNF449, EMC2, ARL15, ORMDL1, CDC42, FAM8A1, CLK1, PMP2, DCUN1D4, FAR1, UBA5, IKZF5, HMGN1, GOPC, TAS2R6P, RIMOC1, CUL5, BCAS2,
ETAA1, FAM13B, RUMY4, SOCS4, CLHC1, RP11-64D22.1, PRPF40A, GABPA, IMPACT, CTD-2542C24.14, CBX3P2, ZNF92, BIVM, RP11-474D14.2, ZNF443, PAX6, PCMTD1, TUBE1, LYSMD3, LIG4, MBTD1, CTD-3105H18.4, PTGES3, OOSP1P2, VN1R108P,
TRNT1, RP11-379B18.1, MTPN, TEX30, RP11-454L9.2, RP11-167N4.4, RWDD4, ZFP1, PEX3, COPS2, ZNF146, SRSF6, SUMO2P19, RP11-192M23.1, CNOT6, RP11-463D19.2, SYPL1, GPR135, POT1, SAR1A, SMARCAD1, RP11-586E1.1, PPWD1, GASK1B, RCHY1
